# Fibrosarcoma

Organism: Homo sapiens
Source: Harmonizome dataset DISEASES Text-mining Gene-Disease Association Evidence Scores 2025
Set type: disease
Association: gene-disease associations from automated text-mining of biomedical literature
Measurement: association by text-mining

Genes (1577):
NTRK3, MAF, CD34, ETV6, PDGFB, AKT1, TP53, KEAP1, CD8A, PIK3CA, BRAF, PIK3CG, PIK3CD, PIK3CB, MAFB, KIT, IFNG, EWSR1, NTRK1, COL1A1, EGFR, MTOR, MAFG, CD99, BCL2,
NFE2L2, CD4, CD99L2, TGFB1, MAFK, CUL3, JUN, CREB3L2, ALK, IL2, NEIL2, CREB3L1, PDGFRB, CD274, SRC, MAFF, MMP9, TNF, MYC, DDX53, STAT3, PECAM1, ERBB2, KRAS, NEIL1,
CTLA4, CASP3, FN1, MDM2, CTNNB1, SSX2, MYOG, IL6, EGF, HIF1A, MMP14, HMOX1, PIK3C3, MMP2, MAP2K1, KDR, MUC4, RAF1, PDGFRA, IL1B, PTEN, NQO1, FOS, CSF2, NRAS,
CALD1, CDKN2A, SSX1, IL10, NTRK2, FGF2, CDK4, MAPK3, RET, ACTB, CCND1, STAT6, FUS, GAPDH, SOX10, FOXP3, CD44, TLE1, CD68, ROS1, ITGAM, MYOD1, PDCD1, HRAS, SOS2,
IL4, NF1, CDH1, PTPRC, PDX1, BCL2L1, NAB2, SOS1, PXDN, CASP8, PXDNL, ARAF, BAX, GRB2, ALB, CYCS, NFKB1, CSF1R, TPM3, STAT1, NFE2, RBX1, PRF1, CD80, ABL1,
IGF1R, CCL2, CD86, HSP90AB1, HSP90AA1, GPX4, CXCL8, FLT1, CREB1, RTN4R, PTGS2, PARP1, CAMKMT, SMARCB1, MET, FOXO1, GSK3B, FASLG, ANXA5, GZMB, PLAU, INS, HAVCR2, CSF1, ESR1,
IL1A, HGF, FLT4, CXCL12, GCLC, PAX3, LAG3, CASP9, CD28, TIMP2, NFE2L3, CD40, IGF1, IFNA1, ITGAX, EIF2AK3, CXCR4, CXCL10, IFNB1, CALR, TXN, ATM, TIMP1, LMNA, BECN1,
GPX2, BIRC5, ARG1, HSPA4, IDO1, TLR4, GCLM, JUND, SNAI1, CCNB3, KLRK1, NEUROG3, EML4, CCL5, TNFRSF1A, TFE3, NFKBIA, ATG4C, RHOA, CDKN1A, FGF7, MAPK8, FGF9, FGFR1, SLC7A11,
GPX7, RPS6KB1, FGF10, FGF4, FGF3, ANPEP, IDH1, H3-3B, FGF8, SQSTM1, GPX3, GPX6, ICAM1, PTK2, FGF6, GPX5, GPX8, FGF16, HMGB1, FGF22, BATF3, FGF18, FGF5, TNFRSF9, IRF8,
FGF17, FGF20, IL17A, FLT3, GSR, PLG, IL13, WT1, SPECC1L, SS18, FOSB, TERT, CXCL9, ATG5, JAK2, SSX2B, IL15, TIGIT, CDC42, MCL1, CDK2, ENTPD1, IL18, HDAC9, VEGFC,
FOSL1, TEK, H3C12, NKX6-1, TNFSF10, LOX, CD276, FGF13, FCGR3A, MAPK1, TNFRSF10B, CHD6, IKBKB, PDCD1LG2, H3-4, H3C13, CDH2, H3-5, IGF2, BRCA1, H2BC21, PXN, ERBB3, CD47, PCNA,
PTPN11, PPARG, NEUROD1, SHC1, CCNL2, FCGR3B, NCAM1, PRKACA, EPAS1, MME, MMP1, CD163, ANO1, ITGAE, NCOA2, SSX4, FOSL2, SSX4B, NT5E, PRKACB, PRKACG, AXL, CTAG1B, CD19, TCHP,
THBS1, CCR7, YAP1, RALGDS, TNFSF11, TNFRSF4, SATB2, SNAI2, TNFRSF18, EGR1, CTSB, AHR, PROM1, STAT5A, EZH2, FADD, MPPE1, STAG1, RPS6KA1, SLC2A1, NCR1, MMP7, SOX2, MRC1, MYD88,
CD1D, JAK1, BACH1, RIPK1, ABCG2, CD226, CA9, TSC2, TLR3, TBX21, COL18A1, TGFA, CDK6, CCR2, SIRT1, HSPA5, EP300, MITF, VTN, PMEL, CD69, MYH14, ATG7, VCAM1, STAT5B,
MMP3, BCL2L11, XBP1, EIF4EBP1, TXNRD1, CXCL1, ENO2, KRT7, CCL3, ZEB1, SMAD3, CDK1, ICOS, FGFR3, CSF3, IDO2, TLR9, PDGFD, BTRC, PRKCA, NFE2L1, VCL, XIAP, RABIF, HPRT1,
ACSL4, TFRC, TLR2, ABCB1, PDPN, CXCR3, INSR, CASP1, PGR, FLT3LG, CHEK1, ATF3, CCNB1, CREBBP, NRP1, FAS, POU5F1, RASA1, CXCR2, AR, SPP1, IL7, CEACAM5, PLAUR, PAX7,
RELA, NANOG, ADAMTS1, NF2, CD40LG, EIF4E, NOTCH1, MAP3K5, IDH2, VGLL2, SMAD2, STK11, PVR, VEGFD, SELL, BCL6, NFATC1, PRKDC, ANGPT2, BCR, ULK1, BATF, AIMP1, IRF1, RAG2,
SIRPA, SMAD4, CGAS, NGF, GFAP, SLCO6A1, REL, IFNAR1, CRYZ, FTH1, DIABLO, NES, CCL4, IL3, THY1, GLB1, HMGA2, USP6, DNAH8, HNF4A, PGF, CCNA1, ARG2, CHUK, RAG1,
IRF3, RELB, PTCH1, FOXO3, CFLAR, EIF2AK2, MB, MYCN, NKX2-2, TLR7, EIF2S1, IRS1, ATF6, CUL1, NCOA4, HSP90B1, E2F1, DDIT3, CTSS, ITGB1, CCNA2, SDC1, BTBD1, FYN, BACH2,
TYR, NTF3, SPARC, CDH17, NOX4, CHEK2, KITLG, GATA3, KLF4, ATF4, NLRP3, LAMP1, SLC3A2, HBEGF, FURIN, ERBB4, NRL, IL5, CALB2, SERPINE1, CCR5, CD24, CCL22, CAV1, NKX6-2,
BIRC2, ARNT, MUC1, EMB, IL4R, CCN2, BNIP3, CD96, AIFM2, EPHA2, BRCA2, DICER1, SLC2A2, TNFRSF8, SP1, CD248, CALM3, MAFA, LYVE1, ASPSCR1, CDKN2B, SHH, ELN, HEATR3, PRDX1,
SMPD1, EPCAM, KRT5, CYBB, NOS2, MLKL, SYP, SCARB1, GLI1, LRP1, CCND2, ERN1, TNFRSF10A, CDKN1B, RPS6KA3, CD27, HDAC1, CDH5, MAPK7, STAT2, ETV4, ENG, DNMT1, IRF4, SMARCA4,
IL1R1, PAX4, PPARGC1A, BDNF, FGFR2, FTL, CALML3, CALML6, CALML4, PMAIP1, SOX9, HPGDS, CALML5, APAF1, RHEB, TNFSF9, RIPK3, SKP1, RPTOR, HEY1, CCL21, UVRAG, CD36, CFL1, CTSK,
GCG, PDGFA, TRAF6, AFP, GPT, TGFB2, H2AX, NUTM2B, IFNA2, KLRC1, TWIST1, G6PD, YWHAE, TGFBR2, NFATC2, RUNX2, KRT19, PLAG1, S100A4, CXCL2, SCARB2, CFL2, MYB, RAD51, AOC3,
RXRA, RECK, HRG, TRADD, TK2, MMP13, TIPARP, NOX1, KLRD1, HCLS1, COMMD3-BMI1, ITGA2, CTTN, BMI1, NCR3, MAML3, DUX4, F3, IL22, LGALS9, TLN1, CXCL16, PKM, CXCL11, XPO1,
LTBR, CD1C, EZR, IL37, H6PD, FOXM1, TBK1, ABCC1, GPI, PLCG1, LDHA, ADAM10, PAX8, CASP7, ADAM17, CDKN3, XPR1, MICB, EIF2AK4, SOCS3, CD38, KMT2A, CD247, TYK2, XCR1,
SELE, NUTM1, LTF, NR4A3, SOCS1, ERVW-1, MAP1LC3B, MSR1, MMP15, MAP2K2, RARA, NUCLEOLIN, VWF, PLK1, JDP2, DLL4, FGFR4, ATG12, PCSK1, BTLA, EOMES, DNTT, FRS2, TGFBR1, KAT2B,
DUSP1, LGALS9B, PGK1, RPS6KA2, FCGR2B, ZC3H7B, HSPB1, LGALS9C, ILK, IL33, PPARA, NKRF, LGALS3, B2M, FCGR1A, ETS1, FCGR2A, SYK, NECTIN2, IL2RG, CCK, PTK2B, WNT5A, ATRX, SUZ12,
MAPK14, MAP2K4, GLS2, RPS6KB2, RICTOR, HSF4, ANXA8, MX1, PDPK1, FLNA, TIMP3, MMP12, SDC2, CXCL5, ZEB2, CCL19, CD33, CD1B, PROX1, IKBKG, LCK, NCOA3, KRT8, PLEK, EIF5B,
DDR1, BRD4, LATS1, PLEK2, RDX, NFKB2, TLN2, COL6A3, SRXN1, TXN2, FUT4, RB1, TP53BP1, IL7R, LOC102723407, VEGFB, HPX, SDHC, CD209, FGF1, JAG1, HDAC3, RAC1, MPRIP, NPM1,
IRF7, CCND3, APC, PHGDH, CX3CR1, XCL1, KIAA1549, AKT2, ANGPT1, CCL20, CD1E, CD1A, ATR, GLS, B3GAT1, ITGB2, GNAQ, MGMT, HSPA8, KLK3, CAMTA1, ACP5, RB1CC1, NGFR, ADORA2A,
CCDC6, MPO, AREG, EDN1, MMP11, ETV1, WWTR1, HMMR, FOLH1, TIE1, CEBPB, FASN, POSTN, DDR2, RBPMS, XDH, CREB3L3, PPIG, STRN, PEBP1, ALDH1A1, CISH, AXIN1, PATZ1, IRF2BP2,
FOLR2, IFNGR1, SOD2, LMNB1, MSN, POTEF, LEF1, AURKB, NCR2, DCSTAMP, AMFR, SELP, ANXA2, CAMK4, ATG3, IL24, NOS3, DPP3, MAP1A, JAK3, HSPB3, NCK1, SREBF1, NOTCH3, KLRG1,
MAPK9, AURKA, TCF4, ITGAV, CTSL, MT1E, MST1R, BGLAP, BID, ACLY, SST, CCL17, MAP2K3, ATG16L1, ATF1, DHFR, WEE1, IL13RA2, CD63, IRF9, BTK, RPS6, S100A10, ERV3-1, ME1,
AGT, CXCL13, TYMS, CLEC9A, SLC40A1, KRT20, WASL, LIF, CD9, HDAC2, CD83, FOLR1, ARID1A, SDHB, CCR6, GZMA, DKK1, LY75, EPO, LY75-CD302, GAS6, CYP3A4, BCAR1, NR4A1, RHD,
ERVFRD-1, SPI1, CLEC7A, TFEB, VIM, PRAME, LIMK1, SDC4, CD70, KIF5B, CXCR5, SERPINA3, MMP8, ATG13, PTHLH, PHF1, NRF1, NTAN1, MAP3K7, TJP1, LYN, CYP1A1, NTF4, LOC102723996, GNAS,
FH, HLA-A, EGR2, ANXA1, MMP10, HMGCR, VAV1, CTRB1, ROCK1, PTPN1, MLH1, GCK, CXCR1, PPP1R15A, ATP7A, MAPK11, CHAC1, CASP2, CD74, ATG14, PDK1, SRY, BAD, H3-3A, LOXL2,
TPM4, CCR1, CAMK2G, TGFB3, DUSP6, AKT3, CTRL, GABARAPL1, VSIR, TEAD1, SERPINB2, NOTCH2, CTRB2, IFNA17, RAPGEF3, TXNIP, MDM4, CREB3, BFSP2, MAPK12, CCRL2, FBXW7, LPCAT3, SOD1, IL6R,
NSD2, TLR8, NRG1, ERC1, COL1A2, TK1, PGD, GABARAPL2, FES, CRK, CASP6, PAK1, SGK1, DCN, HSPB2, LEP, TERF1, FLI1, TBP, SLAMF1, HSPG2, BIRC3, BBC3, BTC, MSH6,
ZAP70, STK3, CHGA, PDGFC, CRP, CD5, ITGA1, FPR1, IRAK1, CDC25A, SERPINA1, CANX, DNAJB1, TACC3, TYRP1, DNMT3A, PRKCD, TBX3, TRAF3, CR2, ID2, TNFRSF11B, TNFRSF14, MSH2, GLUL,
CD81, KAT2A, APOD, MSLN, RHOC, IZUMO1R, PI3, IL11, TNFSF4, GADD45A, WNT3A, AGER, VHL, ELANE, AIM2, HIF3A, RTN4RL2, TCF7, LTB, ESR2, PRDM1, SIRT2, SLC1A5, AIF1, APP,
PTGER4, ARF6, NCOA1, CX3CL1, OLIG2, ISG15, IFNA4, NECTIN1, PINK1, IGFBP3, SRF, DCT, CBL, CDH11, PAX5, ULBP2, MAP1S, RRM2, THBD, RALA, BMP4, PAX6, MYH10, PTGER3, FOLR3,
SH3PXD2A, MIF, SLC2A4, MYH9, TFCP2, GOLPH3, MAP1B, RPSA, P2RX7, UGT1A6, IREB2, IL2RA, RAPGEF4, NR3C1, LRP5, MAP3K1, NDRG1, DAPK1, CD151, RBPJ, VDAC1, WNT1, HAS2, SKP2, IFNAR2,
ATF5, CLDN1, ENO1, DUOX1, DHFR2, UGT1A1, IFNA21, TYRO3, FBLN1, IFNA8, IFNA7, IFNA14, GPATCH2, TIAM1, IFNA5, CREM, IFNA13, IGF2R, STUB1, IFNA16, GAB1, APOE, PDCD4, TFPI2, UGT1A8,
IFNA10, IFNA6, CD46, BMP2, DEPTOR, CYP19A1, ESS2, WAS, MARK2, HDAC6, HLA-E, GSK3A, TOP2A, TIMP4, SESN2, DPP4, MMP16, PPARD, CSPG4, KRT18, PRDM10, KDM1A, AMBRA1, CCNE1, SIRT3,
ADIPOQ, ITGA5, UGT1A4, KMT2D, HSPA1B, EREG, MAGEA3, FIP1L1, TFAM, EEF2, UGT1A10, GSTA2, SH3GLB1, GSS, WRN, MLST8, UGT1A7, CXCR6, KRT14, NFIL3, NACC2, BCL2A1, LPAR1, SIRT6, ARX,
NAMPT, IL9, SEMA3A, CSNK1A1, GJA1, ULBP3, ODC1, EEF1A2, KSR1, AMER1, NOTCH4, FOXO4, RTL10, ALPP, CCN1, BSG, NID1, HK2, ACAN, PDIA3, CLDN7, LMNB2, SMAD7, TNFRSF10C, EGLN1,
EFNB2, DNMT3B, CEBPA, CD2, ERG, LRP6, CTSD, ITGB3, H2AC18, HNF1A, RAB27A, ICOSLG, TLR5, CYP1A2, TRPV1, NFIB, PIR, EPHA1, MAP3K11, CD3E, OCLN, TYROBP, H2AC20, CDC25C, CR1,
FOXA2, BAK1, TYMP, ALCAM, AKT1S1, IL15RA, METAP2, ZNF444, ACSL3, CD82, XRCC6, CRABP1, TRIM24, MAPK13, HYOU1, RNASEL, CBS, PROK2, PTS, DLL1, RAD50, SIRAL1, ADRB2, TMPRSS2, SAPCD2,
VCAN, YBX1, NOG, JAZF1, SELENOT, PLAT, PRKCZ, FAP, RABGAP1L, DROSHA, ERCC1, AGO2, ALOX15, GSTP1, HSPA9, IFIH1, WDFY4, MMP25, GNA11, DUSP5, STING1, BCAN, CRKL, MGAT5, FHIT,
DUSP12, ASPG, SLC11A2, CCL18, MAP2K6, TMC6, MAP3K8, PIK3R4, INPP5D, YY1, PSMB9, HTRA2, CARS1, MAP3K12, SMO, IRS2, RUNX1, CTSG, CLEC4G, CYP1B1, RANBP2, TP63, LTA, CCL11, P2RY2,
PITX3, SPHK1, PSCA, CLTC, GPC3, GAB2, BANF1, SLC2A3, PRKD1, MAVS, DNAJB7, MMP24, IRF5, IL27RA, CA4, MAP3K13, IL17D, MAGEC2, BMP7, FSCN1, AKR1C1, CLDN4, ULBP1, IQGAP1, TGFB1I1,
BNIP3L, ZYX, PIWIL4, EPHB4, P4HA1, SELENOK, SETD2, KNG1, FKBP1A, PTX3, ITGA4, ENDOG, IFIT1, STRN3, AGBL4, DVL1, CCR8, ATG101, AMOT, CASP10, PYGO1, FGR, GLRX, BIK, MAP2K5,
GDNF, EXT1, BUB1B, H2BC12, DDIT4, EFNA1, PIWIL1, RAB5A, KLF2, MFN2, NR0B2, LIFR, SLC5A5, PRKAR1A, ANG, MTAP, HYAL1, B3GAT2, ISL1, CD244, PTGES, ADA, MYF6, PLA2G4A, TSC1,
SIGLEC1, PGAM5, SERPINH1, CRABP2, ASNS, LUM, NKTR, NKX2-1, CDK5, WFDC1, CD160, MAGEA1, TGFBR3, CRYGC, KIF2C, ATF2, AXIN2, RPS6KA5, TOP1, LAMP2, AFDN, OSM, HNRNPK, SLC16A4, ELAVL1,
MAML2, DGCR8, HDAC4, BLVRA, TSG101, MDC1, MED12, ALOX12, PARK7, GSDMD, SPHK2, STEAP3, SLC16A3, CCL8, ADM, SEMA4D, MYF5, LPAR5, FOXC2, CDKN1C, ALDH7A1, L1CAM, GDF15, H2BC15, PRL,
DHDH, JAG2, XRCC5, ALOX5, STAT4, MRC2, CCL7, H2BW2, FDFT1, SHOC2, XPO5, POMC, ID1, TOP2B, ETV5, ZBTB46, PPIA, ARHGEF2, CYLD, CCL1, SELENOM, LGMN, IL3RA, LCP2, CRYBB3,
RARS1, CD22, CDKN2C, MYCL, PMS2, EPHB2, CRYGD, ATG10, S1PR1, CCR3, GUSB, CENPB, EEF1A1, PF4, PIK3R1, THRA, CARD11, ENTPD3, IL34, CALCOCO2, DHODH, KCNH1, SLIT3, CIITA, ITPR3,
LDLR, TWIST2, RAD52, CA2, NME1, TMSB4X, NOS1, IL10RA, G6PC2, BCL10, CEP70, TRAF2, TACC1, ETS2, SLC9A1, ACE, PTGS1, TSPAN31, BCL2L2, IL21R, USP7, ALOX15B, RORC, PIDD1, SCD,
DRAM1, HIF1AN, CADM1, IHH, CAMKK2, PPIF, DUOX2, ICMT, CITED2, COL3A1, ITPR1, HLA-G, BATF2, RAC2, GTPBP4, CD207, NR0B1, PRKD2, H2BC14, PTPRB, UGT1A9, SELPLG, MKNK1, PRDX3, ARHGDIA,
KLRB1, NCR3LG1, SUFU, ATP6V0D2, TET2, STEAP1, ATG4B, HCST, TAB1, H2BC4, PSAT1, CYP2E1, H2BC3, IGFBP2, MAGEA4, CHTOP, ITGB7, SESN1, LGALS4, TALDO1, OLR1, CISD1, H2BC5, H4C6, SPRED1,
APEX1, SELENOS, PACC1, NBR1, KDM6B, ACO1, GPNMB, CRTC1, ITGAL, TCF3, DAXX, QKI, GIPC1, LCN2, PSMA7, PADI4, SREBF2, RACK1, MRPS7, CRYAA, BST2, H2BC13, BUB1, RASSF1, COX4I1,
BCL3, PLCG2, CTH, ITGA6, MAPKAPK2, CD84, TNFRSF1B, H2BC17, CCL24, RHOH, CRYGS, NCF1, EIF1, MARCO, SP7, SUMO1, STMN1, TIGAR, REN, SHC2, IL12RB1, GLI2, MCAM, CDC20, LGR5,
VDAC2, H2BW1
